Organism: Arabidopsis thaliana
Source: Gene Ontology annotations (part 1 of 3)
Aspect: molecular function
Evidence codes: IBA biological aspect of ancestor; IDA direct assay; IEA electronic annotation; IMP mutant phenotype; IPI physical interaction; ISS sequence or structural similarity

Genes annotated directly (677):
- ABF1 (abscisic acid responsive element-binding factor 1): enables, IPI with MYB46 PMID:22037706; IPI with IRX9, MYB46 PMID:25533953; IPI with GDH2 PMID:30356219
- ABF2: enables, IPI with IRX12, IRX6 PMID:25533953; IPI with ACD1, AT4G11910, NYC1, NYE1 PMID:27373216; IEA
- ABF3: enables, IPI with ACD1, AT4G11910, NYC1, NYE1 PMID:27373216; IPI with BZIP60 PMID:27923776; IEA
- ABF4 (ABRE binding factor 4): enables, IPI with PHV PMID:22037706; IPI with CYP79F1, SOT17, FMO GS-OX2, FMO GS-OX3 PMID:25352272; IPI with CYP79F1, SOT17, PHV, BGLU46 PMID:25533953; IPI with ACD1, AT4G11910, NYC1, NYE1 PMID:27373216; 5 more
- ABI4: enables, IDA PMID:19392689; IBA
- ABI5: enables, IPI with IRX9, IRX12, HCT PMID:25533953; IPI with AFB2 PMID:30356219; IPI with BHLH32 PMID:31806676
- ABO3: enables, IPI with CYP98A3, IRX14, IRX6, IRX3 PMID:25533953; IBA
- ABS2: enables, IPI with PHB PMID:25533953; IPI with PHB PMID:31806676; IBA
- AFO: enables, IPI with PHV, PHB, REV PMID:31806676; IEA
- AGL14: enables, IDA PMID:24121311
- AGL16: enables, IPI with 4CL1 PMID:25533953; IPI with ALN PMID:30356219
- AGL18: enables, IPI with BHLH32 PMID:31806676
- AGL44: enables, IPI with GDH2 PMID:30356219
- AGL54: enables, IPI with CESA4 PMID:25533953
- AGL6 (AGAMOUS-like 6): enables, IPI with CYP98A3, IRX6 PMID:25533953
- AGL8: enables, IPI with GDH2 PMID:30356219
- AGL80: enables, IPI with IPMI1 PMID:25352272; IPI with IPMI1 PMID:25533953
- AHBP-1B: enables, IPI with IRX3, GH9A1 PMID:25533953; IEA
- AIB (ABA-inducible BHLH-type transcription factor): enables, IPI with AT3G48450 PMID:30356219; IBA
- AIF1: enables, IPI with GDH2 PMID:30356219; IBA; IEA
- AIL5: enables, IPI with IAA12, WOX14, LBD4, AT1G68810 PMID:31806676; IBA
- AIL6: enables, IPI with MYB46 PMID:22037706; IPI with REV PMID:22037706; IPI with SOT17, AT2G25450, AOP2, MYB76 PMID:25352272; IPI with SOT17, 4CL1, KNAT7, VND7 PMID:25533953; 3 more
- AL1: enables, IPI with HB52 PMID:22037706; IPI with CYP83B1 PMID:25352272; IPI with CYP83B1 PMID:25533953; IPI with MEA PMID:27650334; 1 more
- AL3: enables, IPI with CIPK23, TSD2, LBD38, CIPK8 PMID:30356219; IPI with IAA12 PMID:31806676; IBA
- AL4: enables, IPI with AT4G35160 PMID:25533953; IBA
- AL6: enables, IPI with PHV PMID:25533953; IPI with PHV PMID:31806676; IBA
- AL7: enables, IPI with AMT2 PMID:30356219; IBA
- ANAC087: enables, IPI with 4CL1, C4H, PHB, HCT PMID:25533953; IPI with PHB PMID:31806676; IBA
- ANL2: enables, IPI with HB6, AT5G59450 PMID:27923776; IBA
- ANT: enables, IPI with FMO GS-OX4, FMO GS-OX1, BZO1, CYP83A1 PMID:25352272; IPI with FMO GS-OX4, FMO GS-OX1, BZO1, IRX12 PMID:25533953; IBA
- AP1: enables, IPI with PHB, ERL2 PMID:31806676
- AP2: enables, IPI with AT4G28370, IRX3 PMID:25533953; IPI with ACS11 PMID:30356219; IBA
- APRR2: enables, IPI with LBD4, SK 11, REV PMID:31806676; IBA
- AREB3: enables, IPI with CYP83B1 PMID:25352272; IPI with 4CL1, CYP83B1, IRX14, GH9A1 PMID:25533953
- ARF11 (auxin response factor 11): enables, IPI with TOPP9, NAXT1, GDH2 PMID:30356219; IPI with IAA12, WOX14 PMID:31806676; IBA
- ARF12: enables, IPI with PGSIP3 PMID:25533953; IPI with MSI1 PMID:27650334; IPI with mMDH2, NAXT1, SIZ1 PMID:30356219; IPI with WOX14 PMID:31806676; 1 more
- ARF18: enables, IPI with IRX12, CYP98A3, IRX6, IRX3 PMID:25533953; IPI with NLA, NRT1.1, AFB3, DREB26 PMID:30356219; IPI with IAA12, WOX14, AT1G68810, CLE44 PMID:31806676; IBA
- ARF19: enables, IPI with CYP98A3 PMID:25533953; IPI with SWN PMID:27650334; IPI with ALN, GDH2, MSS1 PMID:30356219; IBA
- ARF22: enables, IPI with WOX14, BHLH32 PMID:31806676; IBA
- ARF4 (auxin response factor 4): enables, IPI with ALAAT2, iPGAM2, TOPP5, ALN PMID:30356219; IPI with ASL9, CLE44, ARF4 PMID:31806676; IBA
- ARF8: enables, IPI with GSTF11 PMID:25352272; IPI with GSTF11, MYB83 PMID:25533953; IPI with AT1G14580, SCR, WRKY13, MYB68 PMID:27923776; IBA
- ARF9 (auxin response factor 9): enables, IPI with CYP79F1, FMO GS-OX2, FMO GS-OX4, FMO GS-OX1 PMID:25352272; IPI with CYP79F1, FMO GS-OX2, FMO GS-OX4, FMO GS-OX1 PMID:25533953; IPI with NLA, AFB3, DREB26, SUC2 PMID:30356219; IPI with IAA12, GSK1, WOX14, LBD4 PMID:31806676; 1 more
- AS1: enables, IPI with BCAT3 PMID:25352272; IPI with BCAT3 PMID:25533953; IPI with ELF3 PMID:30356219; IPI with AT1G68810, BHLH32 PMID:31806676; 1 more
- ASIL1: enables, IPI with SHR PMID:22037706; IPI with FMO GS-OX3, FMO GS-OX1, SUR1, AT2G25450 PMID:25352272; IPI with GUT2, FMO GS-OX3, FMO GS-OX1, SUR1 PMID:25533953; IPI with MEA, CLF PMID:27650334; 4 more
- ASIL2: enables, IPI with AT4G35160 PMID:25352272; IPI with 4CL1, VND7, C4H, IRX12 PMID:25533953; IPI with CLF PMID:27650334; IPI with AT1G64530, CNX2, GDH2 PMID:30356219; 2 more
- ASL9: enables, IPI with NRT2:1, SUC2, G6PD3, PFT1 PMID:30356219; IPI with GSK1, MP, PHV, AT1G64620 PMID:31806676
- AT1G01260: enables, IPI with REV PMID:22037706; IPI with PGSIP1, GLP10, REV PMID:25533953; IPI with TMO6, REV PMID:31806676; IBA
- AT1G04880: enables, IPI with VND7 PMID:22037706; IPI with BHLH32 PMID:22037706; IPI with AT3G43430 PMID:22037706; IPI with SHR PMID:22037706; 6 more
- AT1G05380: enables, IPI with BLH3 PMID:25533953; IPI with CCA1 PMID:30356219
- AT1G05805: enables, IPI with ZFP3 PMID:22037706; IPI with VND7 PMID:25533953; IPI with AT2G28710, AT3G25790 PMID:27923776; IPI with ASN1 PMID:30356219; 1 more
- AT1G07520 (GRAS family transcription factor): enables, IPI with NLA PMID:30356219
- AT1G09060: enables, IDA PMID:26119694
- AT1G10120: enables, IPI with SHN3 PMID:27923776; IPI with BEL1 PMID:30356219
- AT1G12630: enables, IPI with SOT17, FMO GS-OX2, SUR1, AT2G31790 PMID:25352272; IPI with SOT17, FMO GS-OX2, SUR1, C4H PMID:25533953; IPI with MSI1 PMID:27650334; IPI with SHY2, IAA5, MYB93, KNAT5 PMID:27923776; 3 more
- AT1G14580: enables, IPI with AT1G14580, NAP, CBF4 PMID:27923776; IPI with NAC032, PGM, ELF3, TOPP4 PMID:30356219; IPI with LBD4, REV PMID:31806676
- AT1G17310: enables, IPI with CLF PMID:27650334
- AT1G17520 (Homeodomain-like/winged-helix DNA-binding family protein): enables, IPI with CYP83A1 PMID:25352272; IPI with CYP83A1 PMID:25533953; IPI with AT1G64530, SIZ1 PMID:30356219
- AT1G19000: enables, IPI with CYP98A3 PMID:25533953; IPI with CBF4 PMID:27923776; IBA
- AT1G19210: enables, IPI with TOPP3 PMID:30356219; IBA
- AT1G20910: enables, IPI with GSTF9, IPMI1, PMSR3, MYB76 PMID:25352272; IPI with 4CL1, C4H, GSTF9, IRX9 PMID:25533953; IPI with MSI1 PMID:27650334; IPI with ALAAT2, TOPP1, CNX2, TOPP4 PMID:30356219
- AT1G22190: enables, IPI with CCoAOMT1, IRX6, IRX3, CESA4 PMID:25533953; IPI with BEL1 PMID:30356219
- AT1G22810: enables, IPI with VND7 PMID:25533953; IPI with MEA PMID:27650334; IPI with AFB3, TSD2, iPGAM2, GLT1 PMID:30356219; IPI with LBD4 PMID:31806676; 1 more
- AT1G24030: enables, IPI with REV PMID:25533953; IPI with REV PMID:31806676
- AT1G26610: enables, IPI with ZML2, ALAAT2, IAA14, DREB2A PMID:30356219; IPI with LOG4 PMID:31806676
- AT1G28160: enables, IPI with IRX6 PMID:25533953
- AT1G29160: enables, IPI with SHR PMID:22037706; IPI with AT3G23690, CBF4 PMID:27923776; IPI with ALAAT2 PMID:30356219; IPI with PHV, PHB, REV PMID:31806676; 1 more
- AT1G31050 (basic helix-loop-helix (bHLH) DNA-binding superfamily protein): enables, IPI with GDH2 PMID:30356219
- AT1G32360: enables, IPI with VND7 PMID:25533953
- AT1G35560: enables, IPI with KNAT5 PMID:27923776; IPI with NIA1, CNX2 PMID:30356219; IPI with LBD4 PMID:31806676
- AT1G36060: enables, IPI with IRX9 PMID:25533953
- AT1G43860: enables, IPI with IAA14 PMID:30356219; IPI with LOG4 PMID:31806676
- AT1G44810: enables, IPI with CYP83B1 PMID:25352272; IPI with IRX1, CYP83B1, IRX3, HCT PMID:25533953
- AT1G44830: enables, IPI with SUR1, IPMI2, AOP2 PMID:25352272; IPI with ATE2F2, KNAT7, SUR1, IPMI2 PMID:25533953; IPI with SHY2 PMID:27923776; IPI with AGL44, TOPP1, ACS5 PMID:30356219; 2 more
- AT1G49010: enables, IPI with IRX12, IRX6, GH9A1 PMID:25533953; IBA
- AT1G49560: enables, IPI with GH9A1 PMID:25533953; IBA
- AT1G58220: enables, IPI with AFB2 PMID:30356219
- AT1G60300: enables, IPI with IRX6, IRX3, GH9A1 PMID:25533953
- AT1G61730: enables, IPI with PHV PMID:22037706; IPI with VND7 PMID:22037706; IPI with PHB PMID:22037706; IPI with SHR PMID:22037706; 7 more
- AT1G64530: enables, IPI with NIR1, CNX2, G6PD2, ASN2 PMID:30356219; IPI with ERL2 PMID:31806676
- AT1G64620: enables, IPI with MIR399b PMID:21245844; IPI with PHB PMID:22037706; IPI with REV PMID:22037706; IPI with MYB28 PMID:25352272; 3 more
- AT1G68200: enables, IPI with AT2G03500 PMID:21245844; IPI with AFB2 PMID:30356219
- AT1G68360: enables, IPI with VND7 PMID:22037706; IPI with PHB PMID:22037706; IPI with BHLH32 PMID:22037706; IPI with AT3G43430 PMID:22037706; 9 more
- AT1G68670: enables, IPI with IRX3 PMID:25533953; IBA
- AT1G68920: enables, IPI with CYP79F1, FMO GS-OX2, FMO GS-OX4 PMID:25352272; IPI with CYP79F1, FMO GS-OX2, FMO GS-OX4, LAC17 PMID:25533953; IPI with FIE PMID:27650334; IPI with IAA5, NAP, AT2G40260, CBF4 PMID:27923776; 2 more
- AT1G69170: enables, IPI with AMT2 PMID:30356219; IBA
- AT1G72570: enables, IPI with IRX1, IRX3, CESA4 PMID:25533953; IPI with AFB2 PMID:30356219; IBA
- AT1G74840 (Homeodomain-like superfamily protein): enables, IPI with FMO GS-OX3, CYP83B1 PMID:25352272; IPI with FMO GS-OX3, CYP83B1 PMID:25533953; IBA
- AT1G74910: enables, IPI with IPMI1 PMID:25352272; IPI with IPMI1 PMID:25533953
- AT1G75490: enables, IPI with IRX12, IRX14, IRX6, IRX3 PMID:25533953; IBA
- AT1G75710: enables, IPI with GDH2 PMID:30356219
- AT1G76350: enables, IPI with NIR1, CNX2, AT3G60750, PGI1 PMID:30356219; IPI with LOG4 PMID:31806676; IEA
- AT1G76510: enables, IPI with VND7 PMID:22037706; IPI with SUR1, MYB76 PMID:25352272; IPI with VND7, SUR1, AT4G35160, MYB76 PMID:25533953; IPI with ALAAT2, NAC032, TOPP1, TOPP4 PMID:30356219
- AT1G76580: enables, IPI with BHLH32 PMID:22037706; IPI with MYB46 PMID:22037706; IPI with BHLH32 PMID:31806676; IBA
- AT1G76880: enables, IPI with PHV PMID:22037706; IPI with MYB46 PMID:22037706; IPI with ZFP3 PMID:22037706; IPI with SOT17, UGT74B1, FMO GS-OX2, FMO GS-OX3 PMID:25352272; 3 more
- AT1G77570: enables, IPI with GDH2 PMID:30356219
- AT1G77640: enables, IPI with AGL44, GDH2 PMID:30356219; IPI with AT1G68810 PMID:31806676; IBA
- AT2G21230: enables, IPI with SOT17, FMO GS-OX2, FMO GS-OX3, SUR1 PMID:25352272; IPI with MYB52, SOT17, RIC2, BGLU46 PMID:25533953; IPI with FIE PMID:27650334; IPI with AT1G14580, SCR, WRKY13, MYB49 PMID:27923776; 4 more
- AT2G22760: enables, IPI with BAT5 PMID:25352272; IPI with IRX9, BAT5, CESA4 PMID:25533953; IBA
- AT2G22900: enables, IPI with NAC032 PMID:30356219; IPI with AT1G68810 PMID:31806676
- AT2G25650: enables, IPI with CESA4 PMID:25533953
- AT2G26940: enables, IPI with SOT17, AT2G31790 PMID:25352272; IPI with SOT17, BLH3, AT2G31790, PHB PMID:25533953; IPI with SUC2, ZML2, ALAAT2, XERICO PMID:30356219; IPI with PHB, LOG4 PMID:31806676; 1 more
- AT2G28200: enables, IPI with BAT5 PMID:25352272; IPI with BAT5 PMID:25533953
- AT2G28450 (zinc finger (CCCH-type) family protein): enables, IPI with CYP98A3 PMID:25533953
- AT2G28510: enables, IPI with IRX9, IRX1 PMID:25533953; IBA
- AT2G28810: enables, IPI with MIR399b PMID:21245844; IPI with PHB PMID:22037706; IPI with AT3G43430 PMID:22037706; IPI with REV PMID:22037706; 4 more
- AT2G29660: enables, IPI with CCR1 PMID:25533953
- AT2G31370: enables, IPI with IRX9, IRX12 PMID:25533953; IPI with MYB12 PMID:27923776; IPI with AT2G41225 PMID:30356219; IBA; 1 more
- AT2G34140: enables, IPI with PHB, BHLH32, REV PMID:31806676
- AT2G34820: enables, IPI with IRX3, CESA4 PMID:25533953
- AT2G36720: enables, IPI with TOPP9, GDH2 PMID:30356219
- AT2G38090: enables, IPI with FIS2 PMID:27650334
- AT2G40350: enables, IPI with IRX6, IRX3 PMID:25533953; IBA
- AT2G40620: enables, IPI with 4CL1, IRX12, IRX1, IRX14 PMID:25533953; IPI with GAI, TLP11, AT5G52660 PMID:27923776; IPI with AFB3, iPGAM2 PMID:30356219; IBA; 1 more
- AT2G42040: enables, IPI with CESA4 PMID:25533953
- AT2G44730 (Alcohol dehydrogenase transcription factor Myb/SANT-like family protein): enables, IPI with ZFP3 PMID:22037706; IPI with CYP79F1, SOT17, FMO GS-OX2, FMO GS-OX3 PMID:25352272; IPI with CCR1, CYP79F1, SOT17, GUT2 PMID:25533953; IPI with EMF2, MSI1 PMID:27650334; 2 more
- AT2G44940: enables, IPI with TMO6 PMID:21245844; IPI with IRX6, IRX3, GH9A1 PMID:25533953; IPI with XERICO PMID:30356219; IPI with ERL2 PMID:31806676; 1 more
- AT2G47890: enables, IPI with PHB PMID:22037706; IPI with SUR1 PMID:25352272; IPI with SUR1, PHB PMID:25533953; IPI with DREB26, CNX2 PMID:30356219; 2 more
- AT2G48100: enables, IPI with GDH2 PMID:30356219
- AT3G02790: enables, IPI with TMO6 PMID:31806676
- AT3G06590: enables, IPI with CCR1 PMID:25533953; IBA; IEA
- AT3G07340: enables, IPI with CYP98A3 PMID:25533953
- AT3G10040: enables, IPI with WR3 PMID:30356219; IPI with REV PMID:31806676
- AT3G10470: enables, IPI with PHB PMID:25533953; IPI with GDH2 PMID:30356219; IPI with PHB PMID:31806676
- AT3G11280: enables, IPI with MIR396b PMID:21245844; IPI with PHB, CYP98A3 PMID:25533953; IPI with ARF6 PMID:30356219; IPI with PHB PMID:31806676
- AT3G11580: enables, IPI with BHLH32 PMID:22037706; IPI with ZFP3 PMID:22037706; IPI with CYP79F1, FMO GS-OX2, FMO GS-OX1, AT2G25450 PMID:25352272; IPI with CYP79F1, FMO GS-OX2, FMO GS-OX1, AT2G25450 PMID:25533953; 4 more
- AT3G16280: enables, IPI with CESA1 PMID:30287954; IBA
- AT3G16350: enables, IPI with CBF4 PMID:27923776
- AT3G17100: enables, IPI with PGSIP3 PMID:25533953; IPI with AT3G60750, GDH2, DUR3 PMID:30356219; IBA; IEA
- AT3G21330: enables, IPI with GH9A1 PMID:25533953; IBA
- AT3G23690: enables, IPI with PHB PMID:22037706; IPI with KNAT7, PHB PMID:25533953; IPI with PHB PMID:31806676
- AT3G24120: enables, IPI with CRF8 PMID:27923776; IPI with DUR3 PMID:30356219; IPI with REV PMID:31806676; IBA
- AT3G24490: enables, IPI with FMO GS-OX1 PMID:25352272; IPI with FMO GS-OX1 PMID:25533953; IPI with GDH2 PMID:30356219; IBA
- AT3G46600: enables, IPI with AFB3, PGM PMID:30356219; IPI with AT1G68810 PMID:31806676
- AT3G47120: enables, IPI with IRX9, HCT PMID:25533953
- AT3G49930: enables, IPI with TMO6 PMID:22037706; IPI with IPMI1 PMID:25352272; IPI with IPMI1 PMID:25533953; IPI with MYB12 PMID:27923776; 2 more
- AT3G50650 (GRAS family transcription factor): enables, IPI with CYP98A3 PMID:25533953
- AT3G54390: enables, IPI with CYP79F1, FMO GS-OX2, FMO GS-OX4 PMID:25352272; IPI with CYP79F1, FMO GS-OX2, FMO GS-OX4 PMID:25533953; IPI with FIE PMID:27650334; IPI with NLA, AFB3, DREB26, GSR2 PMID:30356219; 1 more
- AT3G57480: enables, IPI with MSI1 PMID:27650334; IPI with GDH2 PMID:30356219
- AT3G60490: enables, IPI with TMO6 PMID:21245844; IPI with AT2G25450, IPMI1 PMID:25352272; IPI with AT2G25450, IPMI1 PMID:25533953; IPI with IAA5, MYB93, KNAT5 PMID:27923776; 4 more
- AT3G60580: enables, IPI with BEE2 PMID:21245844; IPI with LAC17 PMID:25533953; IPI with NLA, MDH PMID:30356219; IBA
- AT3G62240 (RING/U-box superfamily protein): enables, IPI with AT4G26220 PMID:25533953
- AT4G00238: enables, IPI with CESA4 PMID:25533953; IDA PMID:27031427; IPI with AT5G19930 PMID:27031427
- AT4G00250: enables, IDA PMID:27031427; IPI with AT5G19930 PMID:27031427
- AT4G00270: enables, IPI with CESA4 PMID:25533953
- AT4G00390: enables, IPI with CESA4 PMID:25533953
- AT4G00940: enables, IPI with GDH2 PMID:30356219; IPI with PHV, LBD4, PHB, PHB PMID:31806676; IBA
- AT4G01260: enables, IPI with CESA4 PMID:25533953
- AT4G01460: enables, IPI with IRX1, CESA4 PMID:25533953
- AT4G04260: enables, ISS; IBA
- AT4G16750: enables, IPI with CESA1 PMID:30287954; IPI with XERICO, CNX2 PMID:30356219; IPI with ERL2 PMID:31806676; IBA
- AT4G18450: enables, IPI with IRX9 PMID:25533953
- AT4G25210: enables, IPI with PGSIP3 PMID:25533953; IPI with mMDH2, NAXT1, SIZ1 PMID:30356219; IPI with WOX14 PMID:31806676
- AT4G27240 (zinc finger (C2H2 type) family protein): enables, IPI with GUT2, PHB PMID:25533953; IPI with CLF PMID:27650334; IPI with PHB PMID:31806676
- AT4G28140: enables, IPI with BLH3, CCoAOMT1, REV PMID:25533953; IPI with AT1G14580, AT5G59450 PMID:27923776; IPI with BEL1 PMID:30356219; IPI with REV PMID:31806676
- AT4G29410: enables, IPI with GDH2 PMID:30356219
- AT4G30410: enables, IPI with GDH2 PMID:30356219; IBA; IEA
- AT4G31060: enables, IPI with CYP98A3, IRX3, GH9A1 PMID:25533953; IBA
- AT4G31420: enables, IPI with MYB46 PMID:25533953; IPI with MEA, SWN PMID:27650334; IPI with TOPP3 PMID:30356219
- AT4G31690: enables, IPI with IRX6 PMID:25533953; IBA
- AT4G32800: enables, IPI with BHLH32 PMID:22037706; IPI with SHR PMID:22037706; IPI with ZFP3 PMID:22037706; IPI with FMO GS-OX4 PMID:25352272; 5 more
- AT4G37180: enables, IDA PMID:26903506; IBA
- AT4G37850: enables, IPI with G6PD2 PMID:30356219; IBA
- AT4G38900: enables, IPI with IRX9, IRX12, IRX14, IRX6 PMID:25533953; IPI with WR3 PMID:30356219; IBA; IEA
- AT4G39780: enables, IPI with IRX14, GH9A1 PMID:25533953; IPI with CLF PMID:27650334
- AT5G01200: enables, IPI with PHB PMID:25533953; IPI with PHB PMID:31806676
- AT5G01380: enables, IPI with CYP98A3 PMID:25533953; IPI with WR3 PMID:30356219
- AT5G03510: enables, IPI with MYB46 PMID:25533953; IPI with ALAAT2, GDH2 PMID:30356219
- AT5G04390: enables, IPI with AT1G68810 PMID:31806676
- AT5G05790: enables, IPI with ASN1 PMID:30356219
- AT5G06550: enables, IPI with GH9A1 PMID:25533953
- AT5G08520: enables, IPI with PHB, IRX1 PMID:25533953; IPI with CLF PMID:27650334; IPI with TOPP3, ALAAT2, TOPP1, TOPP2 PMID:30356219; IPI with PHB PMID:31806676; 1 more
- AT5G18450: enables, IPI with IRX14, CESA4 PMID:25533953; IBA
- AT5G26630: enables, IPI with HCT, GH9A1 PMID:25533953
- AT5G28040: enables, IPI with BCAT3, CYP83B1, MYB76 PMID:25352272; IPI with BCAT3, AT4G28370, CYP83B1, MYB76 PMID:25533953; IPI with WR3 PMID:30356219
- AT5G41920: enables, IPI with RFNR1 PMID:30356219
- AT5G44080: enables, IPI with MYB12 PMID:27923776; IPI with NAC032 PMID:30356219
- AT5G47390: enables, IDA PMID:24806884; IDA PMID:25920996; IBA
- AT5G51190: enables, IPI with BGLU46, VND7, IRX9, PAL4 PMID:25533953; IPI with MEA, FIE, MSI1, MSI1 PMID:27650334; IPI with GSR2, MDH, G6PD2 PMID:30356219; IPI with BHLH32 PMID:31806676
- AT5G51910: enables, IPI with LBD4 PMID:31806676
- AT5G52020: enables, IPI with KNAT7 PMID:22037706; IPI with ZFP3 PMID:22037706; IPI with CYP79F1, SOT17, FMO GS-OX2, SUR1 PMID:25352272; IPI with CYP79F1, SOT17, FMO GS-OX2, SUR1 PMID:25533953; 4 more
- AT5G54930: enables, IPI with FMO GS-OX2, BZO1, SUR1, AT2G31790 PMID:25352272; IPI with FMO GS-OX2, BZO1, BLH3, SUR1 PMID:25533953; IPI with EMF2 PMID:27650334; IPI with NLA, SUC2, ELF3, TOPP4 PMID:30356219; 1 more
- AT5G58900: enables, IPI with AT1G68810, PHB PMID:31806676
- AT5G61590: enables, IPI with VND7 PMID:22037706; IPI with BHLH32 PMID:22037706; IDA PMID:24692420; IPI with SOT17, FMO GS-OX2, AT2G31790, AOP3 PMID:25352272; 5 more
- AT5G61890 (Integrase-type DNA-binding superfamily protein): enables, IPI with MYB29 PMID:25352272; IPI with ATE2F2, KNAT7, PHB, MYB29 PMID:25533953; IPI with EMF2 PMID:27650334; IPI with MYB93, MYB41, FD, WRKY13 PMID:27923776; 3 more
- AT5G62610: enables, IPI with FMO GS-OX3, FMO GS-OX1, BCAT3, MYB76 PMID:25352272; IPI with FMO GS-OX3, FMO GS-OX1, VND7, PHB PMID:25533953; IPI with ZML2, AT2G28710, MYB12, AT3G25790 PMID:27923776; IPI with NAC032, PGM, AGL44, TOPP9 PMID:30356219; 1 more
- AT5G63280: enables, IPI with FMO GS-OX1, BCAT3 PMID:25352272; IPI with FMO GS-OX1, PHB, BCAT3 PMID:25533953; IPI with MSI1 PMID:27650334; IPI with GDH2 PMID:30356219; 1 more
- AT5G64220: enables, IPI with SOT17, BCAT3 PMID:25352272; IPI with SOT17, VND7, PAL4, BCAT3 PMID:25533953; IPI with SKdZeta PMID:31806676
- AT5G66940: enables, IDA PMID:25572919; IBA
- ATAF1: enables, IPI with SIZ1 PMID:30356219; IPI with ERL2, TMO6 PMID:31806676; IBA
- ATAN11: enables, IDA PMID:21357491
- ATAUX2-11: enables, IPI with MYB46 PMID:22037706; IPI with IMS2 PMID:25352272; IPI with PHB, AT3G23090, AT4G35160, MYB46 PMID:25533953; IPI with CLF, SWN PMID:27650334; 3 more
- ATE2F2: enables, IPI with PHV PMID:22037706; IPI with VND7 PMID:22037706; IPI with TMO6 PMID:22037706; IPI with CYP79F1, SOT17, FMO GS-OX2, FMO GS-OX3 PMID:25352272; 4 more
- ATHB-15: enables, IPI with MYB46 PMID:25533953; IBA
- ATHB13 (Homeobox-leucine zipper protein family): enables, IPI with SHR PMID:27923776
- AtHB23: enables, IPI with PMSR3 PMID:25352272; IPI with PMSR3 PMID:25533953; IPI with PLT1 PMID:27923776
- AtMYB103 (myb domain protein 103): enables, IPI with 4CL1, CESA4, HCT PMID:25533953; IPI with SUC2, ALN PMID:30356219; IBA
- ATS: enables, IDA PMID:20444210; IEA; IBA
- ATX1: enables, IDA PMID:21266657
- BBX10: enables, IPI with GH9A1 PMID:25533953; IBA
- BBX14: enables, IPI with CYP98A3, HCT PMID:25533953
- BBX16: enables, IPI with NIA2, MSS1 PMID:30356219
- BBX18: enables, IPI with GDH2 PMID:30356219
- BBX21: enables, IPI with IPMI2 PMID:25352272; IPI with PHB, IPMI2 PMID:25533953; IPI with NRT1.5 PMID:30356219; IPI with PHB PMID:31806676; 1 more
- BBX29: enables, IPI with ANAC087 PMID:30356219
- BBX31: enables, IPI with PHB, CYP98A3 PMID:25533953; IPI with PHB PMID:31806676; IBA
- bHLH121: enables, IPI with GSTF9 PMID:25352272; IPI with GSTF9, IRX1, IRX14, IRX6 PMID:25533953; IPI with FIE PMID:27650334; IPI with ELF3 PMID:30356219; 2 more
- bHLH34: enables, IPI with PHV PMID:25533953; IPI with PHV PMID:31806676; IBA
- BHLH92: enables, IPI with CESA4 PMID:25533953; IBA
- BIM1 (basic helix-loop-helix (bHLH) DNA-binding superfamily protein): enables, IPI with ERF71 PMID:27923776; IBA
- BIM2: enables, IPI with AT4G35160 PMID:25352272; IPI with AT4G35160 PMID:25533953; IPI with MDH, PGI1 PMID:30356219; IBA
- BLH2: enables, IPI with MSI1 PMID:27650334
- BLH3: enables, IPI with IPMI1, AT4G35160 PMID:25352272; IPI with C4H, IPMI1, AT4G35160 PMID:25533953
- BLH6: enables, IPI with AT3G43430 PMID:22037706; IPI with REV PMID:22037706; IPI with REV PMID:25533953; IPI with ALAAT2, AMT2 PMID:30356219; 1 more
- BLH7: enables, IPI with GDH2 PMID:30356219
- BME3 (Plant-specific GATA-type zinc finger transcription factor family protein): enables, IPI with GUT2, PAL4 PMID:25533953; IPI with GAI, AGL21, NAC080, AT5G52660 PMID:27923776; IPI with AFB3, TSD2, iPGAM2, GDH2 PMID:30356219; IBA
- BOP2: enables, IPI with IRX14 PMID:25533953; IBA
- BPC6: enables, IPI with CYP98A3, CESA4 PMID:25533953
- BRC1: enables, IPI with IRX9, IRX6, GH9A1 PMID:25533953
- BS1: enables, IPI with BHLH32 PMID:31806676; IBA
- bZIP1: enables, IPI with MIR166b PMID:21245844; IBA
- bZIP16: enables, IPI with FMO GS-OX1, AT4G35160, MAM1 PMID:25352272; IPI with FMO GS-OX1, MYB83, AT4G35160, MAM1 PMID:25533953; IPI with CLF, FIS2, SWN PMID:27650334; IPI with DREB26, TOPP3, NAC032, AGL44 PMID:30356219; 2 more
- BZIP17: enables, IPI with ATE2F2, C4H, AT4G35160 PMID:25533953; IPI with SWN PMID:27650334; IPI with SHY2, CRF8, ERF13, MYB12 PMID:27923776; IPI with AFB3, AT1G64530, ALAAT2, AGL44 PMID:30356219; 1 more
- bZIP19 (Basic-leucine zipper (bZIP) transcription factor family protein): enables, IPI with BCAT3, CYP83B1 PMID:25352272; IPI with VND7, PHB, CYP98A3, PAL4 PMID:25533953; IPI with GDH2 PMID:30356219; IPI with PHB PMID:31806676
- bZIP44: enables, IPI with MYB46 PMID:21245844; IBA
- bZIP5 (basic leucine-zipper 5): enables, IPI with WR3 PMID:30356219
- bZIP52 (basic leucine-zipper 52): enables, IPI with IRX14 PMID:25533953; IEA
- bZIP6: enables, IPI with MIR168a PMID:21245844; IPI with FMO GS-OX1 PMID:25352272; IPI with FMO GS-OX1, REV PMID:25533953; IPI with CCA1, WR3 PMID:30356219; 2 more
- BZIP61: enables, IPI with AMT2 PMID:30356219
- bZIP68: enables, IPI with MYB12 PMID:27923776; IEA
- BZIP9: enables, IPI with RFNR1 PMID:30356219; IBA
- BZO2H1: enables, IPI with AT4G28370 PMID:25533953; IBA
- BZS1: enables, IPI with AT4G35160, IMS2 PMID:25352272; IPI with PHB, AT4G35160, IMS2 PMID:25533953; IPI with NIA2, ALN, ANAC087 PMID:30356219; IPI with PHB, TMO6 PMID:31806676; 1 more
- CBF2 (C-repeat/DRE binding factor 2): enables, IPI with GSTF11, AT4G35160 PMID:25352272; IPI with CYP98A3, GSTF11, AT4G35160 PMID:25533953; IPI with IAA5, KNAT5, AT5G59450 PMID:27923776; IPI with XERICO PMID:30356219
- CBF4: enables, IPI with SOT17, FMO GS-OX2, SUR1, AT2G31790 PMID:25352272; IPI with SOT17, FMO GS-OX2, SUR1, C4H PMID:25533953; IPI with SHY2, AT1G14580, IAA5 PMID:27923776; IPI with AFB3, ARF6, XERICO, AGL44 PMID:30356219; 1 more
- CDF2 (cycling DOF factor 2): enables, IPI with IPMI1 PMID:25352272; IPI with IPMI1 PMID:25533953; IPI with GDH2 PMID:30356219
- CEJ1: enables, IPI with CNX2 PMID:30356219; IBA
- CGA1: enables, IDA PMID:22102866; IBA; IEA
- COL3 (CONSTANS-like 3): enables, IPI with MYB76 PMID:25352272; IPI with MYB76 PMID:25533953; IPI with ARF8 PMID:30356219
- COL5: enables, IPI with AT4G28650 PMID:31806676
- COL9: enables, IPI with PHB, CYP98A3, HCT PMID:25533953; IPI with CNX2, GDH2, G6PD2, BEL1 PMID:30356219; IPI with PHB, REV PMID:31806676; IBA
- CRC: enables, IPI with GSK1, PHV, SK 11, REV PMID:31806676
- CRF1: enables, IPI with ASL9 PMID:31806676; IBA
- CRF10: enables, IPI with IAA12, AT1G68810 PMID:31806676; IBA
- CRF12: enables, IPI with PHB PMID:31806676; IBA
- CRF2: enables, IPI with BCAT4 PMID:25352272; IPI with BCAT4 PMID:25533953; IPI with MDH, ALN PMID:30356219; IBA

GO term: transcription cis-regulatory region binding
Binding to a specific sequence of DNA that is part of a regulatory region that controls transcription of that section of the DNA. The transcribed region might be described as a gene, cistron, or operon.
Identifier: GO:0000976
Synonyms: transcription regulatory region sequence-specific DNA binding
Parent terms: is a transcription regulatory region nucleic acid binding; is a sequence-specific double-stranded DNA binding
Child terms with annotated genes: RNA polymerase II transcription regulatory region sequence-specific DNA binding (289); cis-regulatory region sequence-specific DNA binding (351); RNA polymerase III transcription regulatory region sequence-specific DNA binding (7); core promoter sequence-specific DNA binding (14); RNA polymerase I transcription regulatory region sequence-specific DNA binding (3); purine-rich negative regulatory element binding (1)
